Transcription factor: HOXD10 (homeobox D10)
Species: Homo sapiens
Database: ChEA3 tissue library, cervix
Content: genes co-expressed with the factor in samples of this tissue

Co-expressed genes (300):
CKMT1A, CKMT1B, NPY4R, CTAGE3P, ZNF831, PON2, SYPL2, PAICSP6, UNC5CL, RPS27P25, SHOX2, ENPEP, RP5-875O13.7, CPT1B, RP11-562I5.1, AC090945.1, FBLN2, SAGE1, ECEL1, STOX2, TEX15, NFE2L3P1, SH3GL2, ZNF589, IGIP,
NES, ZDHHC23, TTLL3, HOXC4, CRELD1, LUC7L3, AC007386.3, SEC61A2, NBPF8, AMIGO1, MSH5-SAPCD1, CTSZ, OR4F2P, SLC43A3, ACTL8, NPY4R2, LPCAT3, WBP1LP8, VN1R51P, RP11-266L9.3, GOLGA6L9, TAS2R5, FBXO41, LAMB2, SLC4A9,
MAGOH2P, METAP1D, IGLVIVOR22-1, GAGE13, TLE6, PAICSP5, SRSF11, FUBP1, RAB17, MATCAP1, RP11-304F15.5, ABCG2, ATP7B, PNISR, ARGLU1, RP11-203L2.3, MYSM1, TAS2R6P, ZRANB2, HOXD9, ACSF2, PLCXD1, PI4KAP1, RSAD1, DNHD1,
DCAF4L2, TBC1D3, OR4F21, TSPO2, BTN3A1, TMEM178B, MTERF2, FKBP10, SNAP25, CDC42P3, SH2D7, PHF7, GFOD1, PNN, CDK5RAP3, PIEZO2, CDK18, RBM26, RP11-526D8.7, ADAT2, NPTX1, CHAD, IP6K2, AC023491.2, FAM229A,
CRKL, ZBTB5, RP4-800G7.2, LRP6, ALG9, BCRP6, KITLG, HOXD11, C2CD2, LAMA1, HYAL1, PTPRM, FBXO43, EEF1DP5, SLC5A6, RP11-77B22.1, MAPK11, DENND11, EVL, MAGEB2, POMGNT1, RP11-777F6.3, CRYGS, CA11, RP11-520B13.8,
GPIHBP1, FRG1GP, TLCD4, SEMA6C, RP11-30H9.1, ARPC4-TTLL3, CEACAMP1, CAMK2G, NEPNP, CD70, P3H2, FAM220CP, L1CAM, SYNGAP1, RP11-350E12.4, MAMDC2, GUCA1B, SCN1A, PRKAA2, MTND5P8, ZFC3H1, C20orf202, SLC25A27, SUGP2, KIAA1958,
DIO2, SOHLH2, RBM33, TCERG1, ACAD11, GSTT2B, C4BPB, TENT5C, ATP5F1AP10, ATP2A1, STIMATE-MUSTN1, MSTO2P, BP-2171C21.6, CMTM4, DRC4, MSANTD2, FCF1P3, TRMT13, ADCY10, VAMP1, EPOR, PURA, TLCD4-RWDD3, CTD-2583A14.11, RBM6,
FBXO44, ZSCAN9, PDP2, ZMYM3, CHRND, AC006130.4, RP11-568G20.2, SSX9P, NPRL2, PRPF38B, STRCP1, PRPF40B, GAPDHP76, UNC13A, RP11-562I5.2, AL590762.11, USP32P3, SSX6P, HNRNPDL, FOXD4L5, HOXB6, RP5-1052I5.2, CCNYL2, RP11-446H18.1, MRPS18AP1,
HNRNPA1P16, ZNF700, AC009299.4, ADGRB2, SETD5, NKTR, WDR59, PABPC1L, FRG1FP, CFHR4, RAVER2, SEC31B, CDON, POLG2, ANKRD23, MAT2A, PRP4K, RP11-546B8.6, AC024937.6, DNAJC6, DHRS11, STK36, RASSF1, ADORA1, ZNF266,
ABCD3, NLGN2, RP13-492C18.2, KHDC4, ARHGAP21, SAGE4P, PPOX, NSUN5P1, RP11-462B18.3, NLGN4X, SLC37A3, LPGAT1, SGK2, CTIF, CTAGE15, OR2B8, ZNF847P, PPT2-EGFL8, DUSP8P1, SLC25A35, ST6GAL1, LAPTM4B, MT-ND6, ACAD8, SLC3A2,
MAGEA12, STRADA, AP000705.6, CAPRIN2, CDYL2, MRPS25, NEU3, DYRK2, RP11-381E24.1, ZMAT3, WDR19, MTATP6P1, RPL32P3, HOXB5, GTF2H4, ATG4B, DPAGT1, SLC16A6P1, SLC2A11, SLC71A1, CIAO2AP2, TNNI3, NR1H3, FBXW11P1, NR2C1,
EFCAB7, CLSTN3, TTC13, HEXB, TRIM3, BCL6, DCAF8, ZBTB33, OR10A4, UST, PSD2, ERCC3, NAT9, CICP7, APLP2, JRKL, PKN2, RP11-460N20.7, TSPAN13, NEMP1, SLC6A16, PAXBP1, AC013268.3, PLK2, IMPG1
